exocytic vesicle
Sus scrofa, Gene Ontology annotations

A transport vesicle that mediates transport from an intracellular compartment to the plasma membrane, and fuses with the plasma membrane to release various cargo molecules, such as proteins or hormones, by exocytosis.

Identifier: GO:0070382
Synonyms: exocytic constitutive secretory pathway transport vesicle; exocytotic vesicle
Parent terms: is a transport vesicle; is a secretory vesicle
Child terms with annotated genes: synaptic vesicle (129); exocytic vesicle membrane (79)
Aspect: cellular component
Evidence codes: IBA biological aspect of ancestor; IEA electronic annotation; ISS sequence or structural similarity

Genes annotated directly (5):
- IGF1 (insulin like growth factor 1): located in, ISS
- MYH9 (myosin heavy chain 9): located in, IEA
- NKD2 (NKD inhibitor of WNT signaling pathway 2): located in, IEA
- RAB27A (RAB27A, member RAS oncogene family): is active in, IBA | located in, IEA
- UNC13D (unc-13 homolog D): is active in, IBA | located in, IEA

Genes annotated directly: is active in, IBA (17):
- LOC100625711
- RAB27B (RAB27B, member RAS oncogene family)
- SYT1 (synaptotagmin 1)
- SYT10 (synaptotagmin 10)
- SYT12 (synaptotagmin 12)
- SYT13 (synaptotagmin 13)
- SYT2 (synaptotagmin 2)
- SYT3 (synaptotagmin 3)
- SYT4 (synaptotagmin 4)
- SYT5 (synaptotagmin 5)
- SYT8 (synaptotagmin 8)
- SYT9 (synaptotagmin 9)
- SYTL1 (synaptotagmin like 1)
- SYTL2 (synaptotagmin like 2)
- SYTL3 (synaptotagmin like 3)
- SYTL4 (synaptotagmin like 4)
- SYTL5 (synaptotagmin like 5)

Further genes annotated to more specific terms (122):
STX7 A0A287AA37 SLC17A5 LAMP1 TRIM9 GRIN2A NGF RAB3B SNAPIN SLC35D3 UNC13C A0A287B0H3 SYN3 BTBD8 SYPL1 CLCN3 NTF4 MCTP2 SEPTIN1 PHF24 SCAMP5 SYN2 AMPH LAMP5 SYNPR
AP1B1 DISC1 ATP6V1G3 SV2A SLC18A3 ARPC2 SYNGR2 LRRK2 STX1A MT3 SLC17A6 SYNGR1 GIPC1 TMEM163 SYNGR4 CLTA UNC13A PRRT2 SCAMP1 DOC2A STON2 ATP6AP2 SYPL2 SLC6A17 CPLX3
BIN1 PHAF1 AP2M1 KIRREL3 RABAC1 RNF112 SLC32A1 ATP6V1C1 RAB3A DTNBP1 BCL2L1 STX12 ROGDI RAB26 TRAPPC4 SLC18A2 ATM SYNGR3 BORCS5 SLC35F1 TPRG1L ATP6V1F SLC17A8 COPS5 CDK16
SNCA SLC35G2 ATP6V0C ATP6V1G1 ANP32E PTPRF ATP6V1B2 SV2B SNAP91 BDNF CLN3 ATP2B1 RAB5A SYNDIG1 ATP6V0A1 MCTP1 TMEM230 LGI3 NTF3 SLC18A1 RAB3D GPR151 SEPTIN5 RPH3A COPS4
SYT7 OTOF PPP1R21 TH DLG2 SYN1 SV2C FGD4 SEPTIN4 TAFA4 ICA1 CADM1 SLC18B1 TMED9 ATP6V1G2 SYP SLC9B2 PPT1 NCSTN SLC17A7 SEMA4C SVOP
